# G protein-coupled purinergic nucleotide receptor activity

Organism: Danio rerio
Source: Gene Ontology annotations
Aspect: molecular function
Evidence codes: IBA biological aspect of ancestor; IEA electronic annotation

Combining with a purine nucleotide and transmitting the signal across the membrane by activating an associated G-protein; promotes the exchange of GDP for GTP on the alpha subunit of a heterotrimeric G-protein complex.

Genes annotated directly: enables, IBA (4):
gpr34a, ptafr, gpr34b, si:dkey-83h2.2

Genes annotated directly: enables, IEA (4):
p2ry13 p2ry8 p2ry1 p2ry6

Further genes annotated to more specific terms (1):
- p2ry11 (purinergic receptor P2Y11)

Identifier: GO:0045028
Synonyms: G protein coupled purinergic nucleotide receptor activity; G-protein coupled purinergic nucleotide receptor activity; purinergic nucleotide receptor activity, G protein coupled; purinergic nucleotide receptor activity, G-protein coupled
Parent terms: is a purinergic nucleotide receptor activity; is a G protein-coupled receptor activity
Child terms with annotated genes: G protein-coupled ADP receptor activity (2); G protein-coupled ATP receptor activity (2)
